GeneRIF Biological Term Annotations
Organism: Homo sapiens
Source: Harmonizome
Statements describing functions of genes distilled from biomedical publications

GRIN1, GRIN2A (d732enr2a)
CACNA1C, MAOA, SLC5A7, ZNF804A (corticolimbic)
ALOX5, CES3, DUSP1, EGF (cess)
RASSF1, SAV1 (ww45)
CASP1, CASP6, ZG16B (csp1)
AURKB, INCENP (centromeresinner)
ACE, ANG (erythrodermic)
HLA-A, TAPBP (antigena0201)
CCP110, NEURL4 (neurl4; neuralized E3 ubiquitin protein ligase 4. The protein encoded by this gene is predicted and it includes two isoforms resulting from two alternatively spliced transcript variants. [provided by RefSeq, Jul 2008] (NCBI Entrez Gene Database, 84461))
IL17A, IL17RA (il17ail17ra)
IDH1, IL1RN (pretransition)
ESR2, GPER1 (gper1could)
PRDX3, PRDX5 (prdxdepleted)
MBNL3, MEF2C, MYEF2 (mbnl3; muscleblind-like splicing regulator 3. This gene encodes a member of the muscleblind-like family of proteins. The encoded protein may function in regulation of alternative splicing and may play a role in the pathophysiology of myotonic dystrophy. Alternatively spliced transcript variants have been described. [provided by RefSeq, Dec 2009] (NCBI Entrez Gene Database, 55796))
POP1, RPP40, RSAD2 (mrprnase)
KRIT1, VEGFA (regulatioin)
MRM2, MRM1, MRM3 (g1370)
CD40, CD40LG, XIAP (cd40lg; CD40 ligand. The protein encoded by this gene is expressed on the surface of T cells. It regulates B cell function by engaging CD40 on the B cell surface. A defect in this gene results in an inability to undergo immunoglobulin class switch and is associated with hyper-IgM syndrome. [provided by RefSeq, Jul 2008] (NCBI Entrez Gene Database, 959))
GPX7, PDIA2 (cysgpx)
AGTR2, FAS, FASLG, GATA6 (iiinducible)
AGTPBP1, C1R, C4BPA, C4BPB, XPO1 (ccp1)
NFE2L2, SLC22A5 (sytemic)
CDH1, CTNNB1 (phosphodestruction)
HAUS6, HAUS8 (hdgt6)
CD274, IDO1, IL6 (regulatoryt)
ADM, ECE1, EDN1 (preproendothelin1)
PCSK5, PTPRK (ptpkappa)
ASF1A, CABIN1, DKC1, HIRA, UBN1 (heterochromatinization)
GLTP, GLTPP1, SP1, SP3, VAPA (gltp; glycolipid transfer protein. The protein encoded by this gene is similar to bovine and porcine proteins which accelerate transfer of certain glycosphingolipids and glyceroglycolipids between membranes. It is thought to be a cytoplasmic protein. [provided by RefSeq, Jul 2008] (NCBI Entrez Gene Database, 51228))
EHF, PPARG (ese3b)
